HOXB3 (homeobox B3)
Homo sapiens, ChEA3 tissue library, upper GI

Content: genes co-expressed with the factor in samples of this tissue

Co-expressed genes (300):
RPL21P47, RP11-351O1.3, AKR1B1P7, TRIM26BP, CSNK1A1L, NONOP2, RP11-530A18.1, PCDHA14, RP11-1212A22.7, DAP3P1, CDH9, RP11-289K10.1, NPPA, CHRFAM7A, MYEF2, FMN2, KCNH1, TMTC4, CALCB, CLASP2, ZFPL1, ZNF704, COX20, RPL17P49, ARSD,
MEIS1, CAMK1G, TLX3, ZPR1P1, KNOP1P4, RP11-124G5.1, TBX21, RP11-241F15.7, RP11-1281K21.1, HMGB1P28, PIRT, RP11-820I16.2, DNAJC19P1, AC073069.2, PABPC1P7, CHORDC2P, CXXC4, PABPC1P8, NFU1P2, RP3-514P16.1, PAPOLB, FPGT-TNNI3K, HMGB1P21, NXNL1, GRIK2,
RP11-1415C14.3, RPS27P25, FGF13, PRORY, ASPDH, TUSC1, TMC3, DISP3, PODXL2, RPS26P54, SPSB4, PPM1E, MESP1, MRPS6, CCDC197, RP11-298C3.2, VSTM2L, DLGAP2, ASCL1, DYNC1I2, DLX1, EPHA10, PMCHL1, RPS3P6, AC011380.8,
NOL4, MARCKSL1, PDPK1, DHRS4, PTMAP1, RPL21P132, HMSD, BICDL1, CMTM2, TIA1, CCDC171, RAMP1, PTH2R, TEX10, DCTN6, RP11-75L1.2, SPRYD7, MARCHF11, CASD1, FNDC5, FMO6P, RPS23P2, NOL4L, TUBA1A, AC018755.16,
RP11-1415C14.4, BICD1, SNAP25, PALM, CACNA2D1, PGBD5, HMGN1P10, TTLL6, SEPTIN6, B3GALT2, CTB-50L17.14, RPS4XP8, POMT1, ZMIZ1, RP13-395E19.4, PPP1R3E, PTMA, RTN3, CCDC82, PPP2R5B, DLG2, ZCCHC10, SIAH1, TDRP, DCX,
CRTC1, BUB3, TMEM81, RPL23AP52, ZNF580, RPL9P18, RPL9P25, TBC1D30, FAXC, SPMIP11, RP11-475C16.1, RND2, OLFM1, FGD5P1, BDNF, PHOX2B, TM6SF2, PTCHD4, PTCH1, NDUFB11, SULT4A1, SLC5A7, AC007969.5, GPR162, ANKRD29,
CYP27A1, SEC14L1P1, DNAJC24, PCDHB18P, FNBP1L, NRM, PPP2R2B, MED14, ZFP82, CTC-359D24.3, RP11-159D12.5, RP11-54O7.10, WASH5P, ATCAY, RP11-475I24.1, C19orf47, RP11-341N2.5, AC131263.1, IFI44, ENO2, ZNF536, SKIDA1, SYT1, MARK2P4, ANK2,
NUDT11, TRDMT1, GABRR3, SSBP3, STXBP1, TMEM178A, NSD3, AMIGO3, ZCCHC18, RPUSD3, TSPAN4, RP11-329N22.2, RGS13, CLDN19, NPDC1, SRP14, HDAC2, CTB-50E14.5, ST3GAL3, DLX2, ARHGEF7, SHISA4, CPLX2, SCG3, CLIP3,
UBE2SP2, FAM20C, BEX4, NYAP2, OTOA, BLACE, MATCAP1, RPSAP8, RP13-198D9.4, KLRC1, FUNDC2, CNTNAP4, TOX2, ADGRB3, PTMS, RP11-409K15.1, GPSM1, PIP4P2, AC073055.2, TUBAP2, CTTNBP2, BMS1P12, NUP93, RYR2, SLC30A8,
RP1-179P9.3, DOCK10, ADAMTS7P4, DLX5, PHF14, LINC01347, INPP5J, RPL34P1, LSAMP, SYN1, SRI, SRSF10P1, TCHP, FUT2BP, GMEB1, ARL9, NICOL1, IGF2BP2, GET1, CHRNB3, TCERG1L, CHRNA3, ZC2HC1A, CELF3, CADM2,
H3-3A, RAB17, ZNF528, CPNE5, RPL21P43, EEF1A1P15, PARD6G, ZNF154, TBX19, HRK, CLP1, RPL21P11, ZNHIT2, SAMD3, BRAFP1, RALYL, ZNF428, YAF2, TDRKH, NDST3, SESTD1, SLC7A4, ACOT11, NOL3, NECTIN3,
PRAF2, SLC9A7, ADCYAP1, TMEM59L, RP11-848G14.5, NUMBL, PIANP, RP11-745A24.2, ZC3HC1, LGALS17A, UBA3, SNRPC, GTF2H2C, HOXB2, CARM1LP, ADAM5, PLA2G5, PAIP2, TTLL1, ZNF697, SLIRP-OT1, CILK1, PDLIM5, OBSCN-AS1, RP11-261B23.2
